regulation of gene expression
Nakaseomyces glabratus CBS 138, Gene Ontology annotations

Any process that modulates the frequency, rate or extent of gene expression. Gene expression is the process in which a gene's coding sequence is converted into a mature gene product (protein or RNA).

Identifier: GO:0010468
Parent terms: is a regulation of macromolecule biosynthetic process
Regulates: regulates gene expression
Child terms with annotated genes: regulation of DNA-templated transcription (183); post-transcriptional regulation of gene expression (18); positive regulation of gene expression (9); negative regulation of gene expression (60); regulation of heterochromatin formation (3); epigenetic regulation of gene expression (36); regulation of RNA splicing (1); regulation of mRNA catabolic process (6)
Aspect: biological process
Evidence codes: IEA electronic annotation; IMP mutant phenotype

Genes annotated directly (3):
- CAGL0F05797g: acts upstream of or within, IEA
- INO2 (Ino2p): acts upstream of or within, IMP PMID:19875437
- INO4 (Ino4p): acts upstream of or within, IMP PMID:19875437

Further genes annotated to more specific terms (252):
CAGL0H05863g, SRB8, TOG1, CAGL0K05071g, CAGL0C01419g, CAGL0D00462g, CAGL0J10472g, IRE1, CAGL0F06039g, OPI1, CAGL0D01012g, STE12, CAGL0C03047g, CAGL0E02585g, SET1, CAGL0E02805g, CAGL0L03157g, CAGL0D05368g, CAGL0I00308g, ARG81, CAGL0I03388g, CAGL0L10120g, CAGL0L11792g, HDA1, CAGL0G07865g,
CAGL0M11440g, CAGL0K11902g, CST6, AMT1, CAGL0J03696g, MATalpha1, CAGL0D03168g, YKU70, CNB1, CAGL0G08844g, CAGL0B04609g, CAGL0I06985g, CAGL0K03531g, AP5, RIF1, CAGL0K02321g, ZAP1, CAGL0F03025g, HAA1, CAGL0I07183g, TEC1, CAGL0D04136g, CAGL0M11286g, SNF2, ABF1,
SLT2, CAGL0A04235g, CAGL0I03344g, CAGL0G07249g, RGT1, HAL9, CAGL0M09515g, CAGL0D02904g, RAD6, SUT1, ZCF11, CAGL0F04741g, CAGL0H03949g, CAGL0F05159g, TSA1, CAGL0H09350g, PHO4, CAGL0J09548g, CAGL0L02915g, BRE2, CAGL0L12650g, CAGL0G01782g, AP1, CEP3, CAGL0K03773g,
THI3, ASC1, CAGL0H00396g, CAGL0B04895g, CAGL0L03069g, GLN3, UPC2A, CAGL0F08569g, CAGL0D01650g, SUS1, ANC1, ZCF15, CAGL0F00495g, CHD1, CAGL0I08261g, TUP11, CAGL0A01408g, CAGL0G09317g, CAGL0J07150g, CAD1, CAGL0K02343g, HST2, CAGL0L04004g, GAL11B, CAGL0C01551g,
CAGL0B03333g, CAGL0M03025g, PHO2, CAGL0I05390g, HST1, HAP1A, CAGL0D02486g, CAGL0G03465g, CAGL0H03751g, CAGL0I05742g, CAGL0K09746g, RTT106, HAP4, HSC82, CAGL0E05434g, CAGL0L03377g, YAP3, CAGL0L04620g, SKY1, MED1, CAGL0L04576g, GCN2, CAGL0D03608g, CAGL0D01342g, CAGL0H05093g,
CAGL0H04411g, CAGL0B04675g, STE12B, CAGL0B01375g, CAGL0J10120g, CAGL0M05247g, RPD3, CAGL0K06985g, CAGL0I08195g, CAGL0H01683g, CAGL0D02002g, CAGL0G09757g, CAGL0M07590g, CAGL0G09020g, CAGL0M05159g, YPK2, YAP3b, CKA2, SNF1, PGD1, CAGL0F05621g, SGF73, WAR1, CAGL0C01925g, CAGL0L11352g,
ATP22, GCN5, MTL1a, CAGL0L02739g, HAP2, CAGL0G08866g, CAGL0I08525g, CAGL0A00583g, NDT80, SEF1, HOG1, CAGL0A01914g, GLC7, CAGL0J02200g, CAGL0K05115g, MATalpha2, CAGL0M06875g, CAGL0K01309g, SIR4, SIR3, HHT2, GAL11A, SUT2, YDJ1, CAGL0L02277g,
STH1, HAC1, YKU80, UPC2B, CAGL0M08844g, CAGL0L09691g, YAP7, RGR1, HAP1B, GCN4, CAGL0I00902g, CAGL0J08030g, MCM1, CAGL0H10318g, RPN4, CAGL0B04037g, CAGL0H04697g, CRZ1, ADA3, CAGL0M06369g, CAGL0M12298g, CAGL0C02893g, CAGL0D06182g, CAGL0L03674g, CAGL0M03553g,
CAGL0D02992g, CAGL0I01430g, STB5, CAGL0L06776g, EPA14b, CAGL0M05907g, HHT3, CAGL0E00451g, CAGL0L05544g, CAGL0H03443g, BRE1, CAGL0J04400g, CAGL0L01001g, SIR2, MTLalpha2, CAGL0C00759g, CAGL0B00242g, CKB2, CAGL0I00968g, TEC2, CAGL0D01826g, GAT1, PDR1, CAGL0D03828g, CAGL0J11594g,
TOS8, CAGL0L04400g, CAGL0J03608g, CAGL0I09504g, HOS2, CAGL0D05478g, HHT1, SET4, SKO1, CAGL0D04312g, YAP6, PDC2, CAGL0F08195g, CAGL0G04389g, SKN7, EPA14a, CAGL0B03553g, CAGL0F02519g, CAGL0K07117g, MET28, CAGL0J11638g, CAGL0K09922g, SIN3, CAGL0D05786g, CAGL0E01551g,
CAGL0M02651g, RPB2
